BREASTFEEDING DURATION
Homo sapiens, Enrichr library GWAS Catalog 2025

Set type: genes mapped to variants associated with a trait
Resource: https://www.ebi.ac.uk/gwas

Genes (10):
- CELF2 (CUGBP Elav-like family member 2)
- FBN2 (fibrillin 2)
- HAAO (3-hydroxyanthranilate 3,4-dioxygenase)
- HYCC1 (hyccin PI4KA lipid kinase complex subunit 1)
- KIT (KIT proto-oncogene, receptor tyrosine kinase)
- MTA3 (metastasis associated 1 family member 3)
- OXER1 (oxoeicosanoid receptor 1)
- PHF11 (PHD finger protein 11)
- RCBTB1 (RCC1 and BTB domain containing protein 1)
- ZCCHC2 (zinc finger CCHC-type containing 2)
